# GOBP_SODIUM_ION_TRANSPORT

Organism: Mus musculus
Source: MSigDB 2026.2.Mm, GO biological process

sodium ion transport

Members (255):
Slc8a2, Slc13a1, Slc34a2, Commd1, Atp1a3, Slc9a9, Rangrf, Ppp3ca, Nalcn, Slc38a2, Slc6a1, Asic3, Scn8a, Slc24a1, Tgfb1, Arf1, Slc23a1, Atp12a, Slc6a7, Slc9a1, Slc6a9, Scnn1g, Hcn2, Slc34a3, Slc17a7,
Prkca, Atp1a4, Atp1a2, Akt2, Kcnk1, Catsper4, Kcnq2, Slc6a20a, Asic4, Cav3, Scnn1b, Hcn1, Slc6a20b, Trpv3, Slc4a11, Scn7a, Slc6a21, Nedd4, Slc4a8, Slc5a10, Drd3, Scn11a, Scn10a, Fgf14, Slc6a19,
Wnk1, Snta1, Atp4b, Bpifa1, Drd2, Edn1, Fxyd5, Scn9a, Trpm5, Slc12a2, Slc5a12, Slc38a1, Slc9a2, Pkd2, Slc20a1, Slc9a3, Slc12a1, Trpm3, Slc6a4, Ptpn3, Atp1b4, Slc5a4a, Gnas, Akt1, Sptbn4,
Kcnq1, Hcn3, Slc13a2, Slc41a1, Nkain4, Slc6a15, Cnga2, Serpine2, Tmem168, Slc6a5, Slc5a5, Wnk2, Kcnk3, Atp1a1, Slc17a8, Mllt6, Slc28a3, Prss30, Slc6a3, Fgf12, Nkx2-5, Pkd2l1, Tmem43, Scn2a, Cngb1,
Slc38a5, Tpcn2, Guca2b, Ikbkb, Kcnk9, Tpcn1, Umod, Nos3, Kcne3, Cftr, Slc5a6, Sik1, Fxyd2, Cnga4, Slc4a4, Chp1, Slc4a9, Nkain3, Dmd, Atp4a, Atp1b2, Cul3, Scn3b, Nalf1, Slc38a7,
Ednrb, Cacna1h, Akt3, Tmem65, Fxyd3, Slc9a4, Agt, Fgf13, Slc9a8, Pcsk9, Slc5a1, Ano6, Kif5b, Asic2, Fxyd7, Slc20a2, Slc8a3, Klhl3, Slc24a2, Slc17a3, Nppa, Cnga1, Slc13a5, Slc24a4, Slc9b2,
Slc17a6, Slc5a4b, Oxsr1, Grin2a, Kcnj1, Scnn1a, Slc6a12, Slc38a4, Scn2b, P2rx4, Scn1a, Ywhah, Slc17a1, Slc5a3, Chp2, Wnk4, Slc9a7, Slc13a3, Gper1, Atp1b1, Slc6a6, Scn1b, Slc6a8, Cnnm4, Ank3,
Slc9c1, Nkain2, Asic5, Trpm4, Slc9a5, Catsper3, Ahcyl1, Dnm2, Cntn1, Stk39, Prss8, Atp2b4, Slc6a13, Slc24a5, Slc6a11, Slc8a1, Dmpk, Slc4a5, Slc4a10, Maged2, Camk2d, Slc17a2, Nkain1, Ednra, Slc5a11,
Slc13a4, Scn4a, Fxyd1, Nos1, Slc12a3, Slc8b1, Slc17a4, Unc80, Asic1, Slc6a17, Slc5a8, Hcn4, Wnk3, Mfsd4b5, Nedd4l, Per1, Fxyd4, Cacna1g, Cnksr3, Scn3a, Nherf1, Slc9a6, Tesc, Slc6a2, Slc5a9,
Osr1, Slc24a3, Fxyd6, Agrn, Slc41a3, Mcoln3, Cacna1i, Unc79, Slc6a16, Slc6a18, P2rx7, Cpox, Mcoln1, Cnga3, Atp6v1b1, Slc5a2, Bpifa5, Cxcl1, Sgk1, Slc34a1, Commd3, Slmap, Slc4a7, Atp1b3, Adrb2,
Grin1, Slc6a14, Scn4b, Scn5a, Gpd1l

Exact source: GO:0006814
